PMC5364060-NIHMS808256-supplement-supp table1.xlsx-LG1 Pathways Down - Genes-E2F Targets
Homo sapiens, Enrichr library Rummagene signatures

Study: PMC5364060
Set type: gene sets mined from supplementary tables of open-access papers
Resource: https://rummagene.com/

Labelled down (97):
- CDC20 (cell division cycle 20)
- MCM4 (minichromosome maintenance complex component 4)
- CDCA8 (cell division cycle associated 8)
- TMPO (thymopoietin)
- TIMELESS (timeless circadian regulator)
- TUBB (tubulin beta class I)
- KPNA2 (karyopherin subunit alpha 2)
- NUP153 (nucleoporin 153)
- MCM6 (minichromosome maintenance complex component 6)
- LIG1 (DNA ligase 1)
- POLE (DNA polymerase epsilon, catalytic subunit)
- UBE2T (ubiquitin conjugating enzyme E2 T)
- GINS1 (GINS complex subunit 1)
- CENPE (centromere protein E)
- CHEK2 (checkpoint kinase 2)
- PSMC3IP (PSMC3 interacting protein)
- BIRC5 (baculoviral IAP repeat containing 5)
- PTTG2 (pituitary tumor-transforming 2)
- TACC3 (transforming acidic coiled-coil containing protein 3)
- MYBL2 (MYB proto-oncogene like 2)
- RFC3 (replication factor C subunit 3)
- MCM2 (minichromosome maintenance complex component 2)
- TRIP13 (thyroid hormone receptor interactor 13)
- TCF19 (transcription factor 19)
- CCNB2 (cyclin B2)
- RFC2 (replication factor C subunit 2)
- PRPS1 (phosphoribosyl pyrophosphate synthetase 1)
- HMGB2 (high mobility group box 2)
- AURKA (aurora kinase A)
- PTTG1 (PTTG1 regulator of sister chromatid separation, securin)
- CSE1L (chromosome segregation 1 like)
- RACGAP1 (Rac GTPase activating protein 1)
- WEE1 (WEE1 G2 checkpoint kinase)
- PSIP1 (PC4 and SRSF1 interacting protein 1)
- POLE4 (DNA polymerase epsilon 4, accessory subunit)
- POLA2 (DNA polymerase alpha 2, accessory subunit)
- MCM7 (minichromosome maintenance complex component 7)
- EED (embryonic ectoderm development)
- CDC25B (cell division cycle 25B)
- UBE2S (ubiquitin conjugating enzyme E2 S)
- NASP (nuclear autoantigenic sperm protein)
- KIF4A (kinesin family member 4A)
- TP53 (tumor protein p53)
- CDKN3 (cyclin dependent kinase inhibitor 3)
- MSH2 (mutS homolog 2)
- CDCA3 (cell division cycle associated 3)
- HMMR (hyaluronan mediated motility receptor)
- PCNA (proliferating cell nuclear antigen)
- KIF22 (kinesin family member 22)
- PTTG3P (pituitary tumor-transforming 3, pseudogene)
- EXOSC8 (exosome component 8)
- SUV39H1 (SUV39H1 histone lysine methyltransferase)
- DIAPH3 (diaphanous related formin 3)
- CHEK1 (checkpoint kinase 1)
- TUBG1 (tubulin gamma 1)
- NCAPD2 (non-SMC condensin I complex subunit D2)
- TOP2A (DNA topoisomerase II alpha)
- DNMT1 (DNA methyltransferase 1)
- HELLS (helicase, lymphoid specific)
- POLD3 (DNA polymerase delta 3, accessory subunit)
- DCLRE1B (DNA cross-link repair 1B)
- CDKN1A (cyclin dependent kinase inhibitor 1A)
- STMN1 (stathmin 1)
- CENPM (centromere protein M)
- CKS2 (CDC28 protein kinase regulatory subunit 2)
- RNASEH2A (ribonuclease H2 subunit A)
- ATAD2 (ATPase family AAA domain containing 2)
- PPM1D (protein phosphatase, Mg2+/Mn2+ dependent 1D)
- H2AZ1 (H2A.Z variant histone 1)
- RAD51C (RAD51 paralog C)
- PLK1 (polo like kinase 1)
- SMC4 (structural maintenance of chromosomes 4)
- NUDT21 (nudix hydrolase 21)
- MCM3 (minichromosome maintenance complex component 3)
- CTCF (CCCTC-binding factor)
- MELK (maternal embryonic leucine zipper kinase)
- SLBP (stem-loop histone mRNA binding protein)
- RAD51AP1 (RAD51 associated protein 1)
- EZH2 (enhancer of zeste 2 polycomb repressive complex 2 subunit)
- KIF4B (kinesin family member 4B)
- BRMS1L (BRMS1 like transcriptional repressor)
- MKI67 (marker of proliferation Ki-67)
- PRKDC (protein kinase, DNA-activated, catalytic subunit)
- AURKB (aurora kinase B)
- CDK4 (cyclin dependent kinase 4)
- MAD2L1 (mitotic arrest deficient 2 like 1)
- LMNB1 (lamin B1)
- SPAG5 (sperm associated antigen 5)
- DUT (deoxyuridine triphosphatase)
- RRM2 (ribonucleotide reductase regulatory subunit M2)
- CNOT9 (CCR4-NOT transcription complex subunit 9)
- CIT (citron rho-interacting serine/threonine kinase)
- H2AX (H2A.X variant histone)
- RPA1 (replication protein A1)
- CKS1B (CDC28 protein kinase regulatory subunit 1B)
- SMC1A (structural maintenance of chromosomes 1A)
- BUB1B (BUB1 mitotic checkpoint serine/threonine kinase B)
